Disease: retinitis pigmentosa 67
Species: Homo sapiens
Database: Rat Genome Database disease ontology annotations
Description: A retinitis pigmentosa that has material basis in mutation in the NEK2 gene on chromosome 1q32.
Identifier: DOID:0110359
Synonyms: NEK2-RELATED CONDITION; RP67
Parent terms: is a retinitis pigmentosa
Evidence codes: IAGP association of genotype and phenotype

Genes annotated directly (1):
- NEK2 (NIMA related kinase 2): IAGP from OMIM; IAGP from ClinVar PMID:16199547; IAGP from ClinVar PMID:25741868; 1 more
